Organism: Homo sapiens
Source: Orphanet rare diseases and associated genes

Associated genes (1):
- DPM1 (dolichyl-phosphate mannosyltransferase subunit 1, catalytic): disease-causing germline mutation(s), PMID:20301507

Disease: DPM1-CDG
A rare disorder of multiple glycosylation pathways characterized by global developmental delay, motor skills delay, hypotonia, seizures, microcephaly and eye abnormalities (including retinopathy, nystagmus, strabismus) with varying onset and severity. Additional clinical features may include peripheral neuropathy, dysmorphic features (facial and limb abnormalities), ataxia and severe gastrointestinal involvement.
Identifier: ORPHA:79322
Parent terms: is a Disorder of multiple glycosylation; is a Congenital disorder of glycosylation with epilepsy as a major feature; is a Rare syndromic intellectual disability without multiple congenital anomalies/dysmorphic syndrome
